Organism: Danio rerio
Source: Alliance of Genome Resources disease annotations
Evidence codes: IEA electronic annotation

Associated genes (1):
- eral1 (Era like 12S mitochondrial rRNA chaperone 1): implicated via orthology, IEA based on ERAL1 (Hsa)

Disease: Perrault syndrome 6
A Perrault syndrome that is characterized by sensorineural deafness in both males and females, with females also presenting with ovarian dysgenesis resulting in amenorrhea and infertility and that has material basis in homozygous mutation in the ERAL1 gene on chromosome 17q11.
Identifier: DOID:0080256
Synonyms: PRLTS6
Parent terms: is a Perrault syndrome
